Organism: Bos taurus
Source: Gene Ontology annotations
Aspect: biological process
Evidence codes: IBA biological aspect of ancestor; IEA electronic annotation

Genes annotated directly (1):
- SGMS2: involved in, IBA; IEA

Genes annotated directly: involved in, IEA (9):
CERS4, CERS5, CERT1, DEGS1, KDSR, OSBP, SGMS1, SPTLC1, SPTSSA

GO term: sphingomyelin biosynthetic process
The chemical reactions and pathways resulting in the formation of sphingomyelin, N-acyl-4-sphingenyl-1-O-phosphorylcholine.
Identifier: GO:0006686
Synonyms: sphingomyelin anabolism; sphingomyelin biosynthesis; sphingomyelin formation; sphingomyelin synthesis
Parent terms: is a sphingomyelin metabolic process; is a phospholipid biosynthetic process; is a sphingolipid biosynthetic process
